Organism: Rattus norvegicus
Source: miEAA, GO Annotations indirect mature

microRNAs (1):
- rno-miR-200a-3p

microRNA set: establishment of blood-retinal barrier (GO:1990963)
